Organism: Mus musculus
Source: Alliance of Genome Resources curated wild-type expression
Aspect: anatomical structure

Genes expressed here (9):
- Axin2 (axin 2): (TS22, RNA in situ)
- Cops3 (COP9 signalosome subunit 3): (TS23, RNA in situ)
- Dcun1d3 (defective in cullin neddylation 1 domain containing 3): (TS23, RNA in situ)
- Dnmt1 (DNA methyltransferase 1): (TS23, RNA in situ); (TS22, RNA in situ)
- Kdm1a (lysine (K)-specific demethylase 1A): (TS22, RNA in situ)
- Ldb3 (LIM domain binding 3): (TS23, RNA in situ)
- Lims2 (LIM and senescent cell antigen like domains 2): (TS23, RNA in situ)
- Pknox1 (Pbx/knotted 1 homeobox): (TS23, RNA in situ)
- Trim8 (tripartite motif-containing 8): (TS23, RNA in situ)

Structure: lamina propria of ventral bladder neck
Identifier: EMAPA:30116
Parent terms: part of lamina propria of bladder; part of ventral bladder neck
